Organism: Danio rerio
Source: Alliance of Genome Resources disease annotations
Evidence codes: IEA electronic annotation

Associated genes (1):
- ift140 (intraflagellar transport 140 homolog (Chlamydomonas)): implicated via orthology, IEA based on Ift140 (Mmu)

Disease: asphyxiating thoracic dystrophy 1
An asphyxiating thoracic dystrophy associated with variation in the region 15q13.
Identifier: DOID:0110085
Synonyms: asphyxiating thoracic chondrodystrophy; asphyxiating thoracic dysplasia; ATD1; chondroectodermal dysplasia-like syndrome; infantile thoracic dystrophy; short-rib thoracic dysplasia 1 with or without polydactyly
Parent terms: is a asphyxiating thoracic dystrophy; is a autosomal recessive disease; is a Ellis-Van Creveld syndrome
